IL21R-AS1
Homo sapiens, Enrichr library lncHUB lncRNA Co-Expression

Set type: genes whose expression correlates most with the named gene across public RNA-seq samples
Resource: https://amp.pharm.mssm.edu/lnchub/

Genes (100):
- ACAP1 (ArfGAP with coiled-coil, ankyrin repeat and PH domains 1)
- AICDA (activation induced cytidine deaminase)
- ARHGAP25 (Rho GTPase activating protein 25)
- ARHGAP30 (Rho GTPase activating protein 30)
- BATF (basic leucine zipper ATF-like transcription factor)
- BLK (BLK proto-oncogene, Src family tyrosine kinase)
- BORCS8-MEF2B (BORCS8-MEF2B readthrough)
- BTK (Bruton tyrosine kinase)
- CALHM6 (calcium homeostasis modulator family member 6)
- CD19 (CD19 molecule)
- CD22 (CD22 molecule)
- CD27 (CD27 molecule)
- CD37 (CD37 molecule)
- CD40 (CD40 molecule)
- CD48 (CD48 molecule)
- CD53 (CD53 molecule)
- CD6 (CD6 molecule)
- CD72 (CD72 molecule)
- CD79A (CD79a molecule)
- CD80 (CD80 molecule)
- CD83 (CD83 molecule)
- CLEC17A (C-type lectin domain containing 17A)
- CLECL1 (C-type lectin like 1)
- CNR2 (cannabinoid receptor 2)
- CORO1A (coronin 1A)
- CRTAM (cytotoxic and regulatory T cell molecule)
- CSK (C-terminal Src kinase)
- CXCR3 (C-X-C motif chemokine receptor 3)
- EBI3 (Epstein-Barr virus induced 3)
- FCRL3 (Fc receptor like 3)
- FCRL5 (Fc receptor like 5)
- FERMT3 (FERM domain containing kindlin 3)
- GCSAM (germinal center associated signaling and motility)
- GNGT2 (G protein subunit gamma transducin 2)
- GPSM3 (G protein signaling modulator 3)
- GTSF1L (gametocyte specific factor 1 like)
- HCLS1 (hematopoietic cell-specific Lyn substrate 1)
- HCST (hematopoietic cell signal transducer)
- HLA-DOB (major histocompatibility complex, class II, DO beta)
- ICAM3 (intercellular adhesion molecule 3)
- ICOS (inducible T cell costimulator)
- IFNG (interferon gamma)
- IGFLR1 (IGF like family receptor 1)
- IKZF3 (IKAROS family zinc finger 3)
- IL10RA (interleukin 10 receptor subunit alpha)
- IL12RB1 (interleukin 12 receptor subunit beta 1)
- IL16 (interleukin 16)
- IL21R (interleukin 21 receptor)
- IL2RA (interleukin 2 receptor subunit alpha)
- IL40 (interleukin 40)
- IRF8 (interferon regulatory factor 8)
- JAK3 (Janus kinase 3)
- KBTBD8 (kelch repeat and BTB domain containing 8)
- KLHL6 (kelch like family member 6)
- LAG3 (lymphocyte activating 3)
- LAPTM5 (lysosomal protein transmembrane 5)
- LILRB4 (leukocyte immunoglobulin like receptor B4)
- LIMD2 (LIM domain containing 2)
- LPXN (leupaxin)
- LTA (lymphotoxin alpha)
- LTB (lymphotoxin beta)
- MAP4K1 (mitogen-activated protein kinase kinase kinase kinase 1)
- MCOLN2 (mucolipin TRP cation channel 2)
- MEF2B (myocyte enhancer factor 2B)
- MS4A1 (membrane spanning 4-domains A1)
- NCF1 (neutrophil cytosolic factor 1)
- NECAP2 (NECAP endocytosis associated 2)
- NKG7 (natural killer cell granule protein 7)
- P2RX5 (purinergic receptor P2X 5)
- PAX5 (paired box 5)
- PDCD1 (programmed cell death 1)
- PLA2G2D (phospholipase A2 group IID)
- POU2AF1 (POU class 2 homeobox associating factor 1)
- POU2F2 (POU class 2 homeobox 2)
- PTPN6 (protein tyrosine phosphatase non-receptor type 6)
- PTPRCAP (protein tyrosine phosphatase receptor type C associated protein)
- RAC2 (Rac family small GTPase 2)
- RASAL3 (RAS protein activator like 3)
- RHOH (ras homolog family member H)
- SASH3 (SAM and SH3 domain containing 3)
- SEPTIN1 (septin 1)
- SIGLEC10 (sialic acid binding Ig like lectin 10)
- SIRPG (signal regulatory protein gamma)
- SIT1 (signaling threshold regulating transmembrane adaptor 1)
- SLAMF6 (SLAM family member 6)
- SLAMF8 (SLAM family member 8)
- SNX20 (sorting nexin 20)
- SP140 (SP140 nuclear body protein)
- TBC1D10C (TBC1 domain family member 10C)
- TIGIT (T cell immunoreceptor with Ig and ITIM domains)
- TIPE2 (TNF alpha induced protein 8 like 2)
- TLR10 (toll like receptor 10)
- TLR9 (toll like receptor 9)
- TNFRSF13B (TNF receptor superfamily member 13B)
- TNFRSF13C (TNF receptor superfamily member 13C)
- VAV1 (vav guanine nucleotide exchange factor 1)
- WAS (WASP actin nucleation promoting factor)
- WDFY4 (WDFY family member 4)
- ZBTB32 (zinc finger and BTB domain containing 32)
- ZC3H12D (zinc finger CCCH-type containing 12D)
